Organism: Homo sapiens
Source: Enrichr library Rummagene signatures
Set type: gene sets mined from supplementary tables of open-access papers
Resource: https://rummagene.com/

Labelled up (888):
A4GALT, ABCA8, ABCA9, ABCC1, ABHD11, ABL1, ACAD10, ACSM2A, ACSM2B, ACTC1, ACVR1B, ADAM12, ADAM2, ADAM22, ADAM32, ADAMTS4, ADAMTS7, ADAMTSL1, ADAP2, ADCY10, ADGRB1, AGAP3, AGL, AGTR1, AHCTF1,
AIF1, AKAP11, AKT1, AKT1S1, AKTIP, ALDH4A1, ALG9, ALPK1, AMDHD1, AMN1, ANGPTL4, ANKEF1, ANKLE2, ANKRD13D, ANKRD29, ANO2, ANO4, ANO7, ANO9, APBB1IP, APLF, ARFGEF3, ARHGAP11A, ARHGAP12, ARHGAP22,
ARHGAP28, ARHGAP30, ARHGDIB, ARHGEF10L, ARHGEF7, ARL15, ART4, ASB7, ATAD3A, ATAD3B, ATAD3C, ATG4D, ATP10A, ATP2B1, ATP6V0A4, ATP6V0C, ATP6V1C1, ATR, ATXN10, ATXN2L, B3GLCT, BAZ1B, BCL11A, BCORL1, BDH1,
BEND3, BEND4, BGLAP, BMP2, BMP2K, BNIP3L, BPTF, BRCA1, BRWD1, BUB3, C1D, C1QTNF3, CA9, CAB39L, CACHD1, CAMK2D, CAPN3, CAPRIN2, CARD14, CBX2, CCDC107, CCDC117, CCDC126, CCDC42, CCDC85A,
CCL18, CCL28, CCL3, CCL3L1, CCL3L3, CCNT2, CCT6B, CD33, CD74, CD80, CD83, CDC14A, CDK10, CDK11A, CDK11B, CDK12, CDK16, CDK18, CDON, CDV3, CEACAM1, CEACAM5, CEACAM6, CEACAM7, CENPO,
CEP83, CEPT1, CERK, CGA, CGB1, CGB2, CGB3, CGB5, CGB7, CGB8, CGN, CHKB, CHRFAM7A, CHRM2, CHRNA7, CHRNE, CLASRP, CLCA1, CLDN9, CLN5, CLN8, CLSTN2, CMPK2, CMTM3, CNIH2,
CNNM2, CNOT1, CNR1, CNTLN, COL6A3, COLEC11, CPEB1, CPN2, CPPED1, CPT1B, CRCT1, CREBL2, CRISPLD1, CRISPLD2, CRMP1, CRYBA1, CRYBG2, CRYGB, CSH1, CSH2, CSHL1, CST9, CST9L, CST9LP1, CTH,
CTRB1, CTRB2, CXCL10, CXCL5, CXCL6, DCUN1D2, DDX25, DEFB103A, DEFB103B, DEFB116, DENND2B, DENND2C, DHX34, DHX9, DIPK1A, DKK2, DKK3, DMXL1, DNAH17, DNAJB14, DNAJB2, DNAJC10, DNAJC18, DNER, DOK7,
DOP1B, DRC7, DRGX, DSC2, DSC3, DTWD1, DUSP15, DUSP6, DYRK3, E2F6, EDA2R, EDNRA, EDNRB, EED, EFR3B, EME2, EML5, EMX2, ENPEP, EPHA6, EPS8, EPS8L2, ERBIN, ERI3, ETNK1,
EVI2A, EXOC8, EXOSC1, F7, F8A1, F8A2, F8A3, FADS2, FAM184A, FAM187B, FANCA, FARP1, FBLN5, FBN1, FBXO32, FBXW8, FCF1, FER1L5, FEV, FGF1, FGF12, FGF2, FGF23, FGFBP3, FGR,
FHL1, FIGN, FKBP2, FLRT3, FMN2, FMO4, FNIP2, FOXE1, FOXL2, FOXO6, FRAS1, FRMD3, FRYL, FSBP, FSD1, FSTL4, FXYD2, FZD1, FZD7, GABBR1, GABPA, GALNT10, GALNT4, GAP43, GCA,
GCDH, GCH1, GCOM1, GDNF, GDPD4, GH1, GH2, GJC2, GJC3, GKN1, GNAO1, GPBAR1, GPD2, GPR101, GPR146, GPR176, GPR37L1, GPRASP1, GPRC5B, GREB1L, GRIK3, GRK6, GSDMA, GTF2IRD1, GTSF1,
GUCA2A, GUCY1A2, HAL, HAO1, HBB, HBD, HEATR3, HECW1, HEXIM1, HEYL, HIPK2, HIRA, HLA-DMA, HLA-DQB1, HLA-DQB2, HMGA1, HMGA2, HMGXB4, HNF4A, HNRNPUL1, HOOK3, HORMAD1, HOXA2, HOXD3, HSPA13,
HSPBP1, HSPD1, HTR3A, HTRA4, HVCN1, HYLS1, ICE1, IER2, IFFO2, IFNE, IFNL1, IFNL2, IFNL3, IFRD1, IGFBP3, IGSF11, IGSF9B, IKZF2, IL17RC, IL17RE, IL1RAP, IL21R, IL24, IL2RA, IL6ST,
ILDR2, IMPG2, INA, INHBA, INPP4B, INPP5J, INSM1, INTS6L, IRAK1BP1, IRS4, ITGA11, ITIH6, ITPR1, ITPRIPL1, JMJD7, JPH4, KCMF1, KCNH3, KCNIP3, KCNJ13, KCNJ2, KCNK6, KCNN3, KCNQ2, KCNS1,
KCTD11, KDR, KIF26B, KIF4A, KIF4B, KIR2DL1, KIR2DL2, KIR2DL3, KIR2DL4, KIR2DL5A, KIR2DL5B, KIR2DP1, KIR2DS1, KIR2DS2, KIR2DS3, KIR2DS4, KIR2DS5, KIR3DL1, KIR3DL2, KIR3DL3, KIR3DP1, KIR3DS1, KMT2E, KREMEN1, KRR1,
KRT33A, KRT76, KRT83, KRTAP10-1, KRTAP10-10, KRTAP10-11, KRTAP10-12, KRTAP10-2, KRTAP10-3, KRTAP10-4, KRTAP10-5, KRTAP10-6, KRTAP10-8, KRTAP10-9, KRTAP24-1, KRTAP9-2, KRTAP9-3, KRTAP9-4, KRTAP9-6, KRTAP9-7, KRTAP9-8, KRTAP9-9, KYNU, LAMTOR3, LARGE1,
LDB1, LDHC, LEPR, LGALS8, LHB, LILRA1, LILRA2, LILRA3, LILRA4, LILRA6, LILRB1, LILRB2, LILRB5, LIMD2, LNP1, LOX, LOXHD1, LRP1, LRRC37A, LRRC37A2, LRRC37A3, LRRC37B, LRRC39, LRRN1, LSM11,
LTF, LYL1, MAFF, MAFG, MAN1A2, MANEA, MAP2K3, MAP2K7, MAPK14, MAPK4, MARK4, MBLAC2, MBNL3, MCFD2, MCM8, MCRIP1, MDFIC, MED16, METTL4, MFAP4, MFAP5, MGP, MINDY2, MLH3, MMD,
MMUT, MOB3B, MOCS1, MORC4, MPDZ, MPPE1, MPZL2, MRPL27, MS4A3, MSI2, MSL2, MTMR2, MVB12B, MYCBP, MYH14, MYO19, MYOM1, MYPN, MYT1L, MYZAP, N4BP2, N4BP2L2, NAA40, NALCN, NBEAL1,
NECTIN1, NECTIN2, NETO1, NEXN, NFIL3, NIN, NIPAL1, NKD2, NLRP12, NMT2, NOS1AP, NPEPPS, NPR1, NR2E1, NRG3, NRIP1, NRK, NRP1, NSG2, NSL1, NT5DC1, NTN3, NTN4, NUDT4, NUF2,
NUTM2A, NUTM2B, NUTM2D, NUTM2E, NUTM2F, NUTM2G, NYAP2, OLFM1, OPN5, OPRM1, OR10G3, OR2A1, OR2A14, OR2A42, OR2AG1, OR2AG2, OR2T2, OR2T35, OR3A1, OR4C12, OR4C3, OR4L1, OR52A5, OR52I1, OR52I2,
OR52N2, OR6K6, OR7G3, OR8I2, ORC4, OTUD1, OTUD7B, P2RX1, P2RX6, PAICS, PAIP2, PALMD, PANK3, PAPSS2, PAQR6, PAX7, PBLD, PCDH10, PCDH9, PCDHGA1, PCDHGB6, PCDHGC3, PCNX2, PDCD10, PDE7B,
PDZD11, PDZRN3, PHACTR3, PHKB, PHLDA1, PI4K2B, PICK1, PIP5K1A, PKD1L1, PKP3, PLA2G6, PLEC, PLEK, PLEKHG1, PLEKHG5, PLEKHJ1, PLPP4, PLVAP, PM20D1, PMS2, PNKD, POC1B-GALNT4, POLR2M, PORCN, POSTN,
PPHLN1, PPID, PPIL2, PPP1R2, PPP1R2B, PPP1R2P1, PPP2R2B, PPP2R3A, PPP6R2, PRAP1, PRB1, PRB2, PRB3, PRB4, PRCD, PRH1, PRH2, PRKCD, PRKD2, PRLR, PRM3, PROC, PRR15, PSG1, PSG3,
PSG4, PSG6, PSG7, PSG8, PSG9, PSORS1C2, PTGS1, PTH2, PTK2B, PTPA, PTPN13, PTPRE, PTPRH, PTPRT, PWWP2B, PXYLP1, QPRT, RAB18, RAB27B, RAD51, RALGAPA2, RAMP2, RAMP3, RANBP2, RAP1A,
RAPSN, RASGEF1B, RCAN3, REL, RFC3, RFK, RFPL1, RFPL2, RFPL3, RFPL4A, RFPL4AL1, RGR, RGS12, RGS17, RGS22, RHBDD1, RIMS4, RIOX2, RMDN1, RNASE13, RNASE4, RND2, RNF146, RNF150, RNF182,
ROCK1, RP1L1, RPRM, RPTOR, RSPH4A, RTEL1, RTN3, RTP2, RUNX1T1, SCLT1, SDR42E1, SECTM1, SELE, SEMA3A, SEMA6B, SENP1, SERPINA10, SERPINB8, SERPINI1, SERTAD4, SFRP4, SFTPB, SGMS1, SGPP2, SH3BGRL2,
SH3RF3, SHC2, SHISA2, SHOX2, SIGLEC6, SIRT6, SLC12A6, SLC1A7, SLC25A32, SLC26A8, SLC28A1, SLC30A5, SLC34A2, SLC35G3, SLC35G4, SLC35G5, SLC35G6, SLC35H1, SLC45A4, SLC49A3, SLC5A3, SLC66A1, SLC6A12, SLC6A9, SLC7A11,
SLC7A4, SLC9C1, SLCO1B1, SLCO1B3, SLCO1B7, SMAP2, SMARCA1, SMN1, SMN2, SMR3B, SMTNL1, SNAP25, SNAPC1, SNX32, SOCS2, SOCS5, SORCS3, SOWAHD, SOX30, SOX8, SP140, SP140L, SPAG1, SPATA3, SPATA7,
SPATC1, SPEG, SPOPL, SPRN, SPRR2A, SPRR2B, SPRR2D, SPRR2E, SPRR2F, SPRR2G, SRA1, SREK1IP1, SSH1, STAR, STIM2, STK16, STRA6, STX11, STX17, STX7, STXBP5L, STXBP6, SUPT3H, SYNRG, SYTL2,
TAAR2, TAB2, TACR3, TAF1C, TAFA3, TAGLN3, TASP1, TDRKH, TEDDM1, TEKT4, TELO2, TESC, TESMIN, TEX11, TFPI2, TGFA, TGM6, TGS1, TIE1, TIMM13, TLN2, TM9SF1, TMEM151A, TMEM192, TMEM200C,
TMEM207, TMPRSS13, TNN, TOM1, TOM1L2, TP53I11, TPBG, TPK1, TRAPPC10, TRIM13, TRIM35, TRIM55, TRIM7, TRIML1, TRIML2, TRMT10B, TRPV1, TSLP, TSPAN18, TSPYL1, TSPYL6, TTC39B, TTLL1, TUBA3C, TUBA3D,
TUBB1, TXNDC16, UBE2G2, UBE2Z, UBR1, UBXN11, UGT1A10, UGT1A7, UGT1A8, UGT1A9, UGT8, ULBP1, ULBP2, ULBP3, UNC5B, UNG, UNKL, USF2, USP16, USP33, VASH1, VAX2, VEGFC, VIT, VN1R2,
VN1R3, VPS13A, VPS8, VSX2, WASF3, WDR49, WDR72, WFDC10A, WFDC10B, WFDC12, WSB1, WTAP, ZBBX, ZBTB16, ZBTB32, ZDHHC2, ZG16, ZMYM2, ZMYM3, ZMYND12, ZNF205, ZNF266, ZNF324, ZNF324B, ZNF414,
ZNF551, ZNF561, ZNF562, ZNF607, ZNF697, ZNF784, ZNF827, ZNF880, ZNG1A, ZNG1B, ZNG1C, ZNG1E, ZNG1F

Set: PMC5370508-jcav08p0646s1.xls-UP-ILMN GENE
Study: PMC5370508
